Organism: Mus musculus
Source: miEAA, miRTarBase mature

microRNAs (4):
- mmu-miR-181a-5p
- mmu-miR-425-5p
- mmu-miR-181b-5p
- mmu-miR-125a-5p

microRNA set: Cbx7
